Organism: Homo sapiens
Source: Harmonizome dataset CellMarker Gene-Cell Type Associations
Set type: cell type
Association: gene-cell type associations by data aggregation
Measurement: association by data aggregation

Genes (23):
CCR4, CD27, CD28, CD3D, CD3E, CD4, CD70, CTLA4, ENTPD1, FOXP3, ICOS, IKZF2, IL10RA, IL2RA, IL32, IL4I1, KLRB1, LGALS1, LGALS3, LTA, RTKN2, SOCS1, TIGIT

Gene list: Regulatory T(Treg) cell_Peripheral blood_Human
Regulatory T(Treg) cell cell from Peripheral blood tissue from Human (CL_0000815) (CellMarker)
